# D542MG

Organism: Homo sapiens
Source: Harmonizome dataset DepMap CRISPR Gene Dependency
Set type: cell line
Association: gene-cell line associations by sensitivity of cell line to gene knockdown
Measurement: relative cell proliferation

Glioblastoma cell line (Cancer Dependency Map)

Genes (742):
KLHL31, PTTG2, GPNMB, ZNF485, MFGE8, PRR23C, SLC9A1, KRTAP15-1, MIA2, BTG3, CELA2B, STOML3, FOXF1, ZNF675, AQP9, ABCC11, IL17RB, CNPY1, PLA2G2A, ADAD1, LONP2, RNLS, ADAMTS19, ARFIP1, FAM153A,
SERPINH1, KNSTRN, SLCO3A1, SLC38A8, PPP2R2B, EQTN, SLC4A10, CCNYL1, DEFB1, ANO6, ENPP5, PATE4, IRAG2, ZDHHC3, ELAVL4, CERS4, RGS1, CMBL, TEX47, DAPL1, TNFSF15, MUCL3, E2F7, PRTFDC1, CFAP107,
CLMN, VAMP3, IVD, FNDC3B, RNASE6, BTG4, FAM13B, SAR1A, KCNJ3, KCNT2, BRD3, BEND2, CSMD1, F13B, LZIC, GPRASP1, AMHR2, HS3ST1, ADAM28, ABCG4, ZNF534, METTL22, ANK2, AMER1, ARHGEF33,
INPP5J, CACNG5, MGLL, ABCA9, RPGRIP1L, IL4, CAMTA1, CAP2, PARK7, PDS5B, CNTN1, GRTP1, DNAJC10, ZNF808, LRRC30, MRAS, ANKS1A, ANKRD34B, SLC9A2, LHFPL4, C2CD2, GPATCH11, CD34, CH25H, MRO,
WSCD1, RETREG1, HEPACAM, STK31, LEP, SHKBP1, G6PC2, RGS9, TMEM151B, SEC23IP, GFRA4, ZNF136, NRSN1, MEIOB, ANO9, ADH1A, NME7, STAT2, MAMLD1, ADRA2C, AHDC1, TRAM2, TGM4, MSRA, OXT,
STATH, ACKR5, RMND5B, NDST1, CATSPERE, RBMXL3, LRRC34, RNASEL, HCN4, DCLRE1C, TMEM121, KCNJ5, B3GAT1, ARL1, THEMIS, SLC6A20, PITPNA, ADRA2A, ASPA, UBA7, CLEC3B, GPR45, SLC37A1, REST, IDH3G,
ACTL7A, TIE1, TRAPPC12, RTL8B, MFAP4, SORL1, PLXNB1, ADH4, ERAP1, IL3, HMCN1, VWDE, DNAAF1, PRSS54, GPR180, TUBB2B, NMI, TMEM45A, TRIM71, CC2D2B, EPHA8, KDM3A, RYR2, CLDN23, AMOT,
GSC2, BICC1, KIAA0825, RELL1, LBX2, GCM1, MFSD12, SPRED1, RNF149, ESPN, CLDN9, SRPK3, MMP13, ZNF440, TMEM59, CCNB1IP1, RNF185, JAKMIP1, RANBP10, DIRAS3, PRDM2, JMJD4, MMP9, NFX1, HTR5A,
SMYD3, CDHR3, GPR83, PDZD4, CLIC5, CMSS1, IL17RA, ANXA5, CARMIL1, PSKH2, KLHL21, DUSP22, L3MBTL4, UBALD2, ZNF850, NGFR, CCDC102B, GJB3, TBK1, PRKAR1A, ASIC1, OCM, PKP4, MYOM2, PLCL2,
DACH2, ANKRD26, TXNDC9, GPR37, SLC13A1, ERLEC1, CDHR5, CCDC17, ACSM3, SLC39A3, GZF1, GDPD4, LYG2, ESD, ANOS1, ALDH1A2, HEXA, SERINC5, PCED1B, STAT1, ADAMTS9, MTMR14, CYBC1, CBLIF, CDC14A,
NR3C2, MAP7D2, TEX13B, PRPH, PLCXD2, PLCD1, KIR3DL1, SPIN4, KCNH8, PRRG2, CFH, ADAD2, SPINK2, ISLR2, SLC22A15, ZNF726, MYO1G, MXRA5, PCBD2, MIA3, TMEM243, SPTB, CTSK, ARL14, AVPR1A,
SP7, ENDOU, BPNT1, FAM47C, MTERF2, DLC1, KRTAP4-9, C1QL3, SERINC2, DRD3, LTK, EPS8, ZNF860, TAS2R9, TECTA, TIGIT, IL5, KCNN4, COQ8A, FIMP1, WIPI1, ZNF618, DEFB121, RESF1, CHST4,
ZNF549, SELENOT, FZR1, FUCA2, LRRC39, SOCS3, NAGS, CPN1, LYRM2, TLCD4, TTC39B, SRCIN1, TRMT2A, SLC25A41, CHST5, CHIC2, CHRM3, AP3B1, ARPIN, WNK4, STX11, HSPA12B, TRAF1, DEFB118, LDHD,
HOXA9, SAR1B, IGSF9B, GBGT1, ACRV1, P4HA2, TRAPPC13, C18orf54, ACTRT2, HLF, PARP4, TSPAN13, AMELX, IL22RA1, TRAPPC2L, CD300A, CYP17A1, CD40LG, RABL3, LAX1, BPGM, CARD9, KCNJ8, CLSTN3, AADAT,
OSTN, B3GALT2, PDGFRA, KRTAP9-6, C1orf94, ATL1, TSR3, LAMB4, SKOR1, SNX10, CAMK2N1, SNCAIP, TBX1, SPATS2, ZNF442, RAB1A, PTGER2, ESCO2, CXCL1, GDAP1L1, PNPLA1, MAB21L1, PI16, PDGFRB, LHX5,
NID2, TBX21, ZNF766, CEP128, ZZZ3, OSBPL10, DCP2, RRP1B, IFI44L, TOP3B, HOATZ, SLC38A6, KASH5, CALB2, MBD5, TMPRSS6, OBSCN, LAMA2, RAB12, NIM1K, NPAS3, USP25, NUAK2, GNLY, PRKCH,
DMTF1, AKR1C2, GABRA1, GLI1, CDC25B, CLIP3, LAMA4, C4orf17, HSD3B1, TMEM45B, HUS1B, ARPC1B, ZNF292, ADH5, ASIC5, DRC5, MRC2, DAP, DDX60L, TMEM184C, PCCA, SLC25A31, PRKCB, MZB1, TSLIG3A,
KRTAP10-8, PDCL2, ALAS2, RNF148, PRRC2B, KIRREL3, NXPH1, AZGP1, SLC14A2, MYEF2, CARTPT, TM9SF3, GID8, MAB21L3, CNKSR2, IFNB1, SMCHD1, MC2R, SLC12A5, IL21, CCDC177, GRIK3, HSD3B2, EXTL3, ZNF444,
PROSER1, CIPC, LRTM1, ZNF483, FOXQ1, FOXM1, SSTR1, PHLDA3, SLC45A4, ZNF236, TMEM178A, ATP4A, ROBO4, CCNE1, CD209, CCDC7, ABCB10, GRIK5, HERC2, NDFIP1, CD38, TIGD2, FBP1, TBXA2R, RNASE7,
C19orf84, PAQR5, CD84, RGS13, SLC9C2, BLCAP, HTR6, RGN, KANK1, ARL2BP, ZNF502, SCN4B, FLRT3, MALT1, BMP7, CCDC70, DDX19A, IL1RAP, CASTOR2, LMNA, TPP1, ZFP14, GH1, FOXG1, TNNI2,
ST3GAL5, DEFB129, MGAT4A, NIPSNAP2, RCN3, SFTA2, CNDP1, BLTP1, OSBPL5, CLCN5, CD2, LIN28B, MYH11, NUDT6, DDR2, TCF24, TSPAN2, AGAP2, WFDC12, KPNA6, GPR78, RIDA, NMS, PUM1, UBE2D1,
STRA8, CRB1, TBC1D30, RBFOX1, FBXO4, RSBN1, ZFX, ZNF518B, ITGB7, PSMB11, FUT4, ITGBL1, PLP1, MMP10, PSMA8, TMEM50A, MMP28, PRRX2, MAGEB6, CACNA2D4, WDPCP, SFMBT2, DEGS2, VWA5A, MPZL3,
HNRNPA2B1, SFTPA1, DDHD1, SRPK2, GAA, SLC11A2, ACAP2, CHRNA5, DIRAS1, GLRX3, ALPL, JPH3, MIP, PAIP2B, ZDHHC8, SET, RNASE11, BSN, CCDC85C, HOXC9, CRISPLD2, DNAJC18, CACNB3, MTPN, MIXL1,
SH3D19, ZNF432, MTMR1, HMGCS2, NHLH1, EPB41L4A, HAO2, C3AR1, GARIN6, RBM45, FMOD, BFAR, BMPR1B, CYP2F1, ZHX3, ACOX2, TMPPE, CASP4, DRD2, LACTB, C1orf146, CYFIP1, AGBL3, FRMD7, PHLDB1,
CHST10, AKAP14, LIMCH1, MAVS, AVPR1B, SPRYD7, TMEM165, PANX1, ATAD2B, CLEC12B, HOMER2, MICB, KLHL32, SPINK8, NRIP2, IQCK, TULP4, KRTAP27-1, IRS4, PRSS8, OLIG3, IL16, TMEM179, GJC3, ZFAND3,
SLC2A4, ZNF749, QRICH1, HYCC1, BEND6, PDCL3, COG2, WDR45B, AZI2, DDIT4L, HOXC11, SVBP, KRTAP5-5, NKX3-1, NUDT19, ARHGAP26, GPR155, FCAMR, CBX6, IFNLR1, C8orf48, JPH1, AIDA, METTL15, PJA2,
MRAP2, EBF2, BTBD16, GCSAML, SAMD7, MAP10, FAM81A, SLC67A1, BMAL1, IGLL1, CACNG6, TNFRSF21, ADCY7, CX3CL1, FLT1, GAL3ST1, ANGPTL1, EIF5A2, RIT1, RSPO2, CFAP52, PHRF1, ERICH6B, SLC35D4, RUFY3,
CFAP57, VAMP5, MYRF, TMEM187, TOPAZ1, SPTBN5, CD1B, MAP3K3, ZNF623, TIPARP, FLCN, SLC18A3, LRRC4, PLEKHA8, AP4S1, MYL10, APLP2, CNOT7, FNBP1, ACO1, GABRE, LMBR1L, HOXA10, WDR11, DCP1B,
RPH3A, RDX, NEURL4, SLPI, ZNF506, MYH2, GJA1, ICOSLG, THAP5, COX7B2, ODF1, ZDHHC15, TMPRSS3, CHST7, MLNR, BRPF3, EFCAB3, ADCY8, ELK1, PTGDR2, PRSS53, TFAP2C, GUCA2B, TMEM247, RSAD2,
CRY1, ZNF71, CATSPERT, CITED4, COMP, LAMA1, MON1B, TJAP1, RB1, SCAMP2, SLC16A14, DENND4B, C9orf152, OGDHL, FBXO9, RNF40, SHISA6

Link: https://depmap.org/portal/cell_line/ACH-002230
